Organism: Xenopus tropicalis
Source: Alliance of Genome Resources disease annotations
Evidence codes: IEA electronic annotation

Associated genes (1):
- tmem231 (transmembrane protein 231): implicated via orthology, IEA based on TMEM231 (Hsa)

Disease: Joubert syndrome 20
A Joubert syndrome that has material basis in compound heterozygous mutation in the TMEM231 gene on chromosome 16q23.
Identifier: DOID:0110989
Synonyms: JBTS20
Parent terms: is a Joubert syndrome
